# PD230703

Organism: Homo sapiens
Source: Probes & Drugs

Targets (9):
- HTT (huntingtin): biochemical pActivity 6.25
- SMN1 (survival of motor neuron 1, telomeric): biochemical pActivity 5.4
- MAPT (microtubule associated protein tau): biochemical pActivity 5.12
- MEN1 (menin 1): biochemical pActivity 5.2
- ALDH1A1 (aldehyde dehydrogenase 1 family member A1): biochemical pActivity 4.7
- KMT2A (lysine methyltransferase 2A): biochemical pActivity 5.2
- NPC1 (NPC intracellular cholesterol transporter 1): biochemical pActivity 5.8
- RORC (RAR related orphan receptor C): biochemical pActivity 6.05
- RAB9A (RAB9A, member RAS oncogene family): biochemical pActivity 5.45
